Organism: Homo sapiens
Source: Harmonizome dataset DISEASES Text-mining Gene-Disease Association Evidence Scores
Set type: disease
Association: gene-disease associations from automated text-mining of biomedical literature
Measurement: association by text-mining

Genes (27):
GLYATL1 IFI44L PLCH2 OR6B2 GCNT2 PRDM16 KRT15 CLTC KCNAB2 OR10T2 HLA-DMA WDFY2 EDNRB CALR LYZ CD79A APOLD1 GGT2P STYK1 RNASE3 LTF MUC1 CSF3 IL2RA ATM
GGT1 CXCL8

Gene set: bacterial conjunctivitis
